monoatomic anion transport
Gallus gallus, Gene Ontology annotations

The directed movement of a monoatomic anion, into, out of or within a cell, or between cells, by means of some agent such as a transporter or pore. Monatomic anions (also called simple anions) are negatively charged ions consisting of exactly one atom.

Identifier: GO:0006820
Parent terms: is a monoatomic ion transport
Child terms with annotated genes: chloride transport (92); iodide transport (8); monoatomic anion transmembrane transport (104)
Aspect: biological process
Evidence codes: IEA electronic annotation

Genes annotated directly: involved in, IEA (13):
LRRC8A, SLC26A9, SLC4A1, SLC4A10, SLC4A11, SLC4A2, SLC4A3, SLC4A4, SLC4A5, SLC4A7, SLC4A8, SLC4A9, VDAC2

Further genes annotated to more specific terms (99):
A0A3Q2UC75, A0A8V0XEZ3, A0A8V0ZXX8, ANO1, ANO10, ANO4, ANO6, ANO8, ANO9, BEST1, BEST3, BEST4, BSND, CFTR, CLCA2, CLCC1, CLCN1, CLCN2, CLCN3, CLCN4, CLCN5, CLCN6, CLCN7, CLCNKB, CLIC2,
CLIC3, CLIC5, CLIC6, CLNS1A, GABRA1, GABRA2, GABRA3, GABRA4, GABRA5, GABRA6, GABRB2, GABRB3, GABRD, GABRE, GABRG1, GABRG2, GABRG3, GABRP, GABRQ, GABRR1, GABRR2, GABRR3, GLRA1, GLRA2, GLRA3,
GLRB, GPHRB, KCNK7, KCNQ1, LOC100859549, LOC107056693, LOC421108, LOC428967, LRRC8D, MFSD8, OCA2, P2RX5, P2RY4, PACC1, PANX1, SLC12A1, SLC12A2, SLC12A3, SLC12A4, SLC12A5, SLC12A7, SLC12A8, SLC12A9, SLC19A1, SLC1A1,
SLC1A2, SLC1A3, SLC1A4, SLC25A14, SLC26A1, SLC26A11, SLC26A2, SLC26A3, SLC26A4, SLC26A5, SLC26A6, SLC26A7, SLC26A8, SLC5A5, SLC5A6, SLC5A8, SLC6A1, SLC6A14, SLC6A2, TMEM87B, TTYH1, TTYH3, VDAC1, VDAC3
